# fatty acid synthase activity

Organism: Pseudomonas aeruginosa PAO1
Source: Gene Ontology annotations
Aspect: molecular function
Evidence codes: IEA electronic annotation

Catalysis of the reaction: acetyl-CoA + n malonyl-CoA + 2n NADPH + 2n H+ = long-chain fatty acid + n+1 CoA + n CO2 + 2n NADP+.

Genes annotated directly (2):
- PA3302 (hypothetical protein): enables, IEA
- PA4788 (hypothetical protein): enables, IEA

Identifier: GO:0004312
Synonyms: fatty-acid synthase activity
Parent terms: is a acyltransferase activity, transferring groups other than amino-acyl groups
